NF449
Homo sapiens, Probes & Drugs

Targets (27):
- APEX1 (apurinic/apyrimidinic endodeoxyribonuclease 1): biochemical pActivity 5.6
- BLM (BLM RecQ like helicase): biochemical pActivity 4.92
- CHRM1 (cholinergic receptor muscarinic 1): biochemical pActivity 7.7
- CYP1A2 (cytochrome P450 family 1 subfamily A member 2): biochemical pActivity 4.45
- CYP2C19 (cytochrome P450 family 2 subfamily C member 19): biochemical pActivity 4.9
- CYP2C9 (cytochrome P450 family 2 subfamily C member 9): biochemical pActivity 5.1
- CYP3A4 (cytochrome P450 family 3 subfamily A member 4): biochemical pActivity 5.7
- FBXO3 (F-box protein 3): biochemical pActivity 4.6
- HSD17B10 (hydroxysteroid 17-beta dehydrogenase 10): biochemical pActivity 5.9
- KDM4E (lysine demethylase 4E): biochemical pActivity 5.85
- KMT2A (lysine methyltransferase 2A): biochemical pActivity 4.53
- LEF: biochemical pActivity 4.5
- LMNA (lamin A/C): biochemical pActivity 4.9
- MAPT (microtubule associated protein tau): biochemical pActivity 4.85
- MEN1 (menin 1): biochemical pActivity 4.53
- MEP1B (meprin A subunit beta): cellular pActivity 7.66
- NFKB1 (nuclear factor kappa B subunit 1): biochemical pActivity 5.9
- NFO: biochemical pActivity 5.2
- P2RX1 (purinergic receptor P2X 1): antagonist; biochemical pActivity 6.3; cellular pActivity 6.63
- PKM (pyruvate kinase M1/2): biochemical pActivity 4.5
- PMP22 (peripheral myelin protein 22): biochemical pActivity 4.02
- POLB (DNA polymerase beta): biochemical pActivity 6.65
- STAT1 (signal transducer and activator of transcription 1): biochemical pActivity 5.1
- STAT5A (signal transducer and activator of transcription 5A): biochemical pActivity 5.85
- STAT5B (signal transducer and activator of transcription 5B): biochemical pActivity 5.6
- TDP1 (tyrosyl-DNA phosphodiesterase 1): biochemical pActivity 5.8
- TIMP3 (TIMP metallopeptidase inhibitor 3): cellular pActivity 8.33
